# Olivary pretectal nucleus

Organism: Mus musculus
Source: Enrichr library Allen Brain Atlas
Set type: genes expressed above or below the brain average in a brain structure
Resource: http://www.brain-map.org/

Up-regulated or higher (514):
Ccna1, Ccl24, Zfp512b, C2ORF50, Nedd9, Mro, Hpf1, Mr1, Plekhb1, Kremen1, Mdh1b, Ccdc85a, Ippk, Myo1h, Ralgapa2, Hgd, Anxa1, Stk32b, Zcchc7, Stx5a, Rsbn1l, Sfi1, Ppp1r3b, Dock10, Stx6,
Nt5e, C20ORF96, Zeb1, Dpf3, Dennd4c, Adamtsl1, Ms4a8a, Htr4, Lman1l, Pnkp, Tmod1, Chmp3, Rere, Agr2, Tdo2, Krt31, Tekt4, Thap11, Smoc2, Ankrd44, Marchf1, Fam114a2, Dgka, Mrpl1, Ypel4,
Pa2g4, Rcc2, Mfsd1, Htatsf1, C1ORF198, ZNF566, Clec12a, Cxcl2, Apoa1, Ppfia2, Sgsm2, Or56a4, Mas1, St6galnac3, Krtdap, Smad5, Dynlt4, Cyp7b1, Stxbp4, Pip5k1a, Cnrip1, Zkscan1, Tlcd2, Tnfaip6, Plekha2,
Kdm4c, Dusp4, Rbm15, Mbd3, Usp53, Lyst, Rnf111, CXORF23, Spag6, Kiss1, Art5, Srek1, Vwf, Chordc1, Tmprss7, Gata5, Sipa1l2, Spry4, Ushbp1, Rasl10a, Tcf12, Srd5a1, Prss41, Rnf114, Serpinf2,
Nr1h4, Slc15a4, Ccnl1, Rin3, Fdxr, Anxa10, Csrp2, Mrps11, C17ORF89, Cnot8, Rras2, Smarca5, Ddx41, Atl2, Mmd2, Spock3, Ryr1, Otx2, Nod2, Mpp4, Upk3b, Ubqln2, Dclre1c, Elp1, Map7d3,
Pax3, Tmem54, Itga4, Nxt2, Kbtbd11, Nop58, Susd4, Slc16a3, Spo11, UGT2B7, Bdh2, Ripk4, Lhfpl2, C1ql2, Snapin, Glis3, Dcaf13, Mib2, Epha7, Clec1b, Ifitm3, Ppil6, Csn2, Musk, Plcg1,
Polq, Cbfb, Kctd4, Ntf3, Or10a2, Carmil1, Tnfrsf25, Prrc2a, Mtnr1b, Fcgrt, Safb2, Ttc4, Ugt3a1, C11ORF94, Col4a3, Tmem179b, Med16, Slc25a34, Insl6, Dhx32, Gnat2, Caps2, Shkbp1, C11ORF95, Rfx6,
Zfp689, Angel2, Zfpm2, Sorbs1, Bptf, Maz, REG1B, Lrp6, Nsun7, Taar5, Spdef, Sulf1, Kiss1r, Rsl1d1, Rfx4, Nup98, Banf2, Spink1, Pot1a, Vps45, C2ORF43, Wdfy1, Rnase11, Shisa9, Clvs2,
Med12l, Selenbp1, Dsp, Cd209b, Dhdds, Auts2, St18, Pdcd1lg2, Cst7, Lrfn5, Kif13a, Slc4a7, Txnip, Arid1b, Gpr55, Inhbe, ZNF778, Krt5, Tnfrsf14, Ush2a, Klhl8, Ctsc, Spaca7, Cys1, Ntsr2,
Nfkb2, Unc13d, Gtsf1, Serpini2, Dctn4, Dalrd3, Fbxo25, Hmbox1, Prg2, Sntb2, Rps15a, Rprd1a, Islr2, Armc3, Nfia, Erich6b, Ttc16, Agbl3, Fcrl1, Spsb2, Ppp1r13b, Ccl17, Cst11, C4ORF46, Sestd1,
Rrp15, Pcgf5, Psmc3, Tlr9, Sox17, Pla2g4f, Slc7a11, Lrrtm4, Smarcd1, Gp1bb, Ranbp6, Ube2d1, Drd3, Lpxn, Pelp1, Pilra, Zp3, Aknad1, Ggcx, Ezh1, CYP21A2, Prim1, Btn2a2, C19ORF18, Zkscan17,
Rsad2, Lrrc46, Mmgt1, C11ORF88, Vgll2, Hipk1, Tmed1, Zfp280d, Srsf10, Znrf4, Taok2, Prdm5, Gpc4, Shprh, C2ORF61, Ubn2, Ssrp1, Prps1l1, C3ar1, Slc20a2, Ubxn1, Id3, Pdia2, Cbfa2t3, Lingo2,
Lyz1, Odad4, Pla2g1b, Or4q3, Haus6, Fzd2, Fads1, Ndufs4, Rpl18a, Capsl, Sipa1l3, Id1, Abcb10, Abcc4, Pkia, Tollip, OR1S1, Edn1, Ssbp1, Xpr1, Pltp, Elmo2, Pcgf6, Emg1, Ly6d,
Fxyd3, Zbtb17, Faf2, Chrna3, Dcps, Odad2, Slc25a42, Ccdc51, Cxxc1, Mpzl3, Plcb2, Stc2, Tacr2, Grem1, Slc22a6, Ankrd1, Copz1, Hdgfl2, Lsg1, Wipi1, Inmt, Add3, Gja4, Prox1, Klhl22,
Stxbp6, Unc5a, Mau2, Vsig2, Sin3b, Sorbs3, Cdhr4, Sertad4, Mapk3, Nlrp9b, Cygb, Arhgap30, Dusp7, Gys2, Vim, Zmat2, Fyco1, Hpx, Ccar1, Rpl27, Xkr8, Plekhg2, Pcdhgb7, Vwa3b, Hk2,
Chchd3, Rap2b, Brd1, Crlf1, Ehd1, Mphosph10, Cga, Kcnh8, Ceacam20, Slc6a18, Wbp2, Igfbp3, Slitrk3, Nudt13, Slc25a27, ZNF226, Slc39a11, Srrt, Meig1, Lct, Stk11, Klhl9, Bbs10, Krt81, Med13,
Pcdhb5, Npr2, Ugt2a1, Mad1l1, Cdc23, Tmem167, Pygl, Csf2ra, Trpc6, Wipf2, Slc67a1, Phip, Klrb1, Tex13b, C9ORF117, Spink8, Nprl3, Zbtb20, D5Ertd579e, Ccl25, Clec4a2, Nck1, Tst, Ttc29, Kif9,
Nadk, Fbxl7, ZNF189, Gpd2, Pkd1l1, Obi1, Cry1, Ttll9, Nr2c2ap, N4bp1, Gprc5a, Ttll10, Fzd6, Gpr179, Tnf, Iqgap2, Ccdc180, Lrtm1, Col8a1, Ip6k2, Pef1, Crtc1, Alx4, Rpl28, Plcl1,
Itga1, Gng10, Tanc1, Sec24d, Klf13, Clec1a, Toe1, Or6n1, Pde6c, Osr2, Tmem108, Pigh, Itm2b, Lrp1b, Arsj, Adgrv1, Syk, Rps26, Chid1, Ubqlnl, Ptpdc1, ZNF799, Cacna2d4, Igsf1, Med17,
Dnajc5b, Pnma5, Dnajc9, C9ORF9, Ints6, Vps13c, Phax, Nlrc5, Ccdc47, Chrnb3, Cyp1a1, Dpp4, Adgrf5, Slc24a1, Xrn1, Parvb, Mcm6, Pde4dip, Unc79, Crx, Hjv, Foxa1, Serinc4, Dot1l, Atf7,
Slc7a14, Meox2, Eapp, Tbc1d9, Tnrc6c, Cyth1, Dsg4, Bcl3, Trit1, Ckap2, Serpinb12, Atxn7l2, Cnmd, Tekt3

Down-regulated or lower (500):
Dffa, Pctp, Osbpl1a, Gnmt, Slc16a8, Etv6, Cd1d1, Fgf6, Ppp1r9b, Ssr4, Inhbc, Ubl4a, Abcd4, Pfkfb3, Entpd6, Sdf2l1, Anxa9, Ccr9, Slc35b2, Pax8, Odf2l, Znhit1, Trappc5, Timm50, Ropn1l,
C14ORF180, Ensa, Dhcr7, Otol1, C12ORF42, KIAA1715, Hnf1b, C2ORF72, Clic5, Tmem147, Slc16a6, Frmpd1, Timd4, Dmrt1, Ccdc14, Adh7, Myh4, Ap4b1, Gpr137, Hadha, Gba1, E2f3, Sfrp2, Epx, Kin,
Gng11, Slc35f4, Ar, L2hgdh, C15ORF57, Mrpl51, Zdhhc5, Phldb1, C17ORF49, Csrnp2, Crp, Sbsn, Vkorc1l1, Chrm4, Tmem125, Sst, Prune2, Osgin1, Cd274, Arhgap1, Ap3s2, Col9a1, Nudt11, Nxph4, Kdg4,
Mrpl32, Sema4f, Ctf1, Cntd1, Evx2, Negr1, Ubiad1, Tspan17, Cep350, Gemin7, Tap2, Gna15, Ddx27, Limk2, Cox11, Polr3c, Il7, Dab2ip, Arhgap25, Dhrs11, Pir, Art3, Hax1, Eral1, Panx1,
Tnfrsf21, S100a5, Saa1, Pyroxd1, Utrn, Bckdk, Slc16a4, Plbd1, Dlx1, Wdr11, Rassf7, Aars1, Cenph, Lifr, Bcl7c, Acsm5, Tgfbr1, G0s2, Gsdma, Ptprt, C3ORF52, Muc13, Ankrd49, Cry2, 6430548M08Rik,
Crybb1, Zfp42, Grhpr, C1ORF116, Creb3l3, Adgrl2, Tshz2, Eif4a3, Nuak1, Lsm4, Atp6v1b1, Shmt2, Sc5d, Gfi1b, Krtcap2, Ppip5k2, Bid, Cldn16, Prkci, Guca1b, Uap1, Pex5, Ece1, Cpap, C1ORF68,
Tas2r146-ps1, Dcaf10, Ly96, Plekha1, Fuz, Arhgef12, Cib3, Hip1, Med23, Akap1, Ttll1, Gsr, Helq, C1ORF85, Aoc3, Angpt1, Tmem14a, Krt7, Lgals2, Agtr1a, Rrp12, Mrps18b, Nfkbie, Nsun5, Abcb4,
Adamts2, Dph2, Fbf1, Gtf2b, Rbm38, Tmem192, Atmin, Isx, Itgad, Tmem143, Ccdc70, Tfec, Pigx, Slc33a1, Ube2f, Cnr2, Foxp3, Mgat5, Abca6, Kcnv2, Zranb3, Dusp10, Ppm1k, F2, Cnih2,
Srxn1, Sirt5, Fads3, Spock1, Tnn, Lime1, Ptch1, Rc3h1, Pglyrp2, Akap6, Alpk2, Zfp691, Trmt5, Zg16, Apbb2, Atg2a, Rusc2, Gabra6, Crem, Tnfrsf12a, Edf1, Paics, Tmem218, Cfap263, Vip,
Mdc1, Cdc34, Alkbh1, Ppm1j, Fbln5, C5ORF52, Epm2a, Pnpla2, Rps13, Dmbx1, Aplf, Ldb2, Dus1l, MORC2, Hapln4, Mylpf, Rax, Denr, Ppcs, C10ORF10, Gtf2a1, Agrp, Coq5, Pdss2, Cmtm4,
Vps72, Rsrc1, Ccdc22, Tex10, AMELY, Bax, Apom, Cdyl2, Gpx6, Cdca7, Snrnp27, Ethe1, Cth, Polr3a, Adrm1, Ipo13, Zcchc4, C5ORF22, St8sia5, Padi1, Khk, Gdf7, Impa2, Iapp, Apba2,
Zic4, Polr1d, Acot8, Tgfbrap1, Tbrg4, Emd, Os9, Wdfy4, Fetub, Rnaseh2c, Mrps2, S100a9, Mrgpre, Oprd1, Cdo1, Cckar, Rpp14, Vill, OR11L1, Nfasc, Vta1, Lrrc26, Impg2, Ly6g5c, Lrsam1,
Slc16a14, Entr1, Cfap68, Tipin, Itgb3, Lrfn4, Arpc2, Ezr, Il22ra1, Shh, Ndufa6, Fbxo2, Plaat1, Hexd, Kcne2, Yap1, Fgf20, Lcmt1, Deaf1, Ankmy2, ZNF438, Usp48, Tssc4, MS4A6A, Pgbd1,
Cant1, Nqo2, Megf11, Pcyt1b, Lrwd1, Txlna, Fam199x, Slc35f1, Upp2, Rab7b, Pde11a, Six1, Vps37c, Eloc, Erbb2, COMMD3-BMI1, Naa10, Slc68a1, Fam162a, Dscam, Sfrp1, Ube2a, Tcf7l1, Usp5, Hao1,
Trpm2, Rabl2, Sv2c, Lig1, Gmfb, Fkbp8, ZNF184, Zyx, Stn1, Aldh1l2, Echs1, Iqsec3, Myo1c, Gpatch3, Tceal9, Cbr1, Rap1gds1, Fuca2, Stmn3, Igf2bp3, Terf1, Tut1, Tead2, Eid3, Cckbr,
Slc26a8, Tmem240, C9ORF16, Rmnd1, Pcdha12, Mrpl12, Nit2, Klhl4, Wdr18, Coro2a, Lias, Msgn1, Sh3bp5l, Trappc1, Cbx3, Hsd17b13, Rnd3, Rusc1, Trhr, Dpf2, Oaz2, Eda2r, Rbm14, Birc2, Wnt4,
Fdft1, Cltb, Rph3a, Acads, Rnf115, Pdcd11, Dlk1, Clptm1l, Slc45a3, Sertad1, Galntl5, Itga3, Eaf1, Tkfc, Acr, Il17f, Mcrs1, Pakap, Nsdhl, Galnt11, Col24a1, Lck, Pdcl, Lcp1, Tle1,
Tmem140, C3ORF38, Amz1, Tagln3, Arfip1, Tbxas1, Lgals8, Clcn6, Plxna3, Pcdha7, P4ha2, Niban1, B3gnt8, Map3k11, Slamf7, Ppp2ca, Rad54l, Zfp750, Rtn2, Col5a2, Gab2, Cxcl16, Snrpd2, Eif2b4, Kcnk13,
Txn1, Lmx1b, Igf1, Tln2, Alkbh6, Gan, Adm, Atp2b4, Wee2, Scn4a, Emilin2, Vps37b, Mrps12, Zfp112, Ptpn22, Jaml, Lonp2, Kifc1, Sdf2, Yeats2, Myo10, Procr, Brpf3, Gpt, Bag2,
Mei1, Grm8, Ttll12, Fgd2, Cd8b1, Cdcp2, Gstm5, Fgd3, Etaa1, Ugp2, Dok5, Abhd8, Lrrc49, Det1, Tle6, Cep57l1, Rgs11, Bcr, Dbnl, Gfus, Uso1, Sack1h, Ankrd16, Kif3a, Jarid2
